Organism: Mus musculus
Source: RegNetwork

Targets (73):
- Nme3 (NME/NM23 nucleoside diphosphate kinase 3)
- Polr3b (polymerase (RNA) III (DNA directed) polypeptide B)
- Adcy8 (adenylate cyclase 8)
- Adcy3 (adenylate cyclase 3)
- Bdp1 (B double prime 1, subunit of RNA polymerase III transcription initiation factor IIIB)
- Nme4 (NME/NM23 nucleoside diphosphate kinase 4)
- Nme7 (NME/NM23 family member 7)
- Polr2b (polymerase (RNA) II (DNA directed) polypeptide B)
- Nme2 (NME/NM23 nucleoside diphosphate kinase 2)
- Polr1b (polymerase (RNA) I polypeptide B)
- Entpd8 (ectonucleoside triphosphate diphosphohydrolase 8)
- Entpd2 (ectonucleoside triphosphate diphosphohydrolase 2)
- Gucy2e (guanylate cyclase 2e)
- Gucy1b2 (guanylate cyclase 1, soluble, beta 2)
- Pnpt1 (polyribonucleotide nucleotidyltransferase 1)
- Zfp143 (zinc finger protein 143)
- Adcy2 (adenylate cyclase 2)
- Adcy7 (adenylate cyclase 7)
- Nol10 (nucleolar protein 10)
- Nme6 (NME/NM23 nucleoside diphosphate kinase 6)
- Polr2e (polymerase (RNA) II (DNA directed) polypeptide E)
- Polr3k (polymerase (RNA) III (DNA directed) polypeptide K)
- Ctps1 (cytidine 5'-triphosphate synthase 1)
- Adcy9 (adenylate cyclase 9)
- Polr3d (polymerase (RNA) III (DNA directed) polypeptide D)
- Snapc2 (small nuclear RNA activating complex, polypeptide 2)
- Gucy1a1 (guanylate cyclase 1, soluble, alpha 1)
- Gtf3c3 (general transcription factor IIIC, polypeptide 3)
- Ak3 (adenylate kinase 3)
- Gtf3c4 (general transcription factor IIIC, polypeptide 4)
- Gucy2d (guanylate cyclase 2d)
- Itpa (inosine triphosphatase (nucleoside triphosphate pyrophosphatase))
- Gch1 (GTP cyclohydrolase 1)
- Adcy10 (adenylate cyclase 10)
- Pkm (pyruvate kinase, muscle)
- Polr2f (polymerase (RNA) II (DNA directed) polypeptide F)
- Polr2k (polymerase (RNA) II (DNA directed) polypeptide K)
- Polr3f (polymerase (RNA) III (DNA directed) polypeptide F)
- Polr3e (polymerase (RNA) III (DNA directed) polypeptide E)
- Gucy1b1 (guanylate cyclase 1, soluble, beta 1)
- Adcy6 (adenylate cyclase 6)
- Polr3h (polymerase (RNA) III (DNA directed) polypeptide H)
- Adcy1 (adenylate cyclase 1)
- Gtf3c1 (general transcription factor III C 1)
- Nme5 (NME/NM23 family member 5)
- Nudt2 (nudix hydrolase 2)
- Gucy2c (guanylate cyclase 2c)
- Polr2l (polymerase (RNA) II (DNA directed) polypeptide L)
- Entpd1 (ectonucleoside triphosphate diphosphohydrolase 1)
- Snapc3 (small nuclear RNA activating complex, polypeptide 3)
- Adcy4 (adenylate cyclase 4)
- Brf1 (BRF1, RNA polymerase III transcription initiation factor 90 kDa subunit)
- Mocs1 (molybdenum cofactor synthesis 1)
- Polr3g (polymerase (RNA) III (DNA directed) polypeptide G)
- Nfib (nuclear factor I/B)
- Pklr (pyruvate kinase liver and red blood cell)
- Brf2 (BRF2, RNA polymerase III transcription initiation factor 50kDa subunit)
- Ctps2 (cytidine 5'-triphosphate synthase 2)
- Ssb (small RNA binding exonuclease protection factor La)
- Polr1c (polymerase (RNA) I polypeptide C)
- Gucy2f (guanylate cyclase 2f)
- Gucy1a2 (guanylate cyclase 1, soluble, alpha 2)
- Gtf2b (general transcription factor IIB)
- Adcy5 (adenylate cyclase 5)
- Npr1 (natriuretic peptide receptor 1)
- Ntpcr (nucleoside-triphosphatase, cancer-related)
- Nme1 (NME/NM23 nucleoside diphosphate kinase 1)
- Snapc1 (small nuclear RNA activating complex, polypeptide 1)
- Polr2h (polymerase (RNA) II (DNA directed) polypeptide H)
- Entpd3 (ectonucleoside triphosphate diphosphohydrolase 3)
- Tbp (TATA box binding protein)
- Lzts1 (leucine zipper, putative tumor suppressor 1)
- Npr2 (natriuretic peptide receptor 2)

Regulator: Polr3a (polymerase (RNA) III (DNA directed) polypeptide A)
